microRNA set: DPY19L4
Species: Homo sapiens
Database: miEAA, NPInter mature

microRNAs (49):
- hsa-miR-548t-5p
- hsa-miR-188-3p
- hsa-miR-144-3p
- hsa-miR-23b-3p
- hsa-miR-27b-3p
- hsa-miR-548a-5p
- hsa-miR-589-3p
- hsa-miR-374b-3p
- hsa-miR-125b-2-3p
- hsa-miR-584-5p
- hsa-miR-1299
- hsa-miR-3163
- hsa-miR-367-3p
- hsa-miR-1257
- hsa-miR-5195-3p
- hsa-miR-130a-3p
- hsa-miR-548n
- hsa-miR-138-2-3p
- hsa-miR-23a-3p
- hsa-miR-760
- hsa-miR-513b-5p
- hsa-miR-142-3p
- hsa-miR-181a-2-3p
- hsa-miR-374a-3p
- hsa-miR-544b
- hsa-miR-559
- hsa-miR-218-1-3p
- hsa-miR-27a-3p
- hsa-miR-100-5p
- hsa-miR-518c-3p
- hsa-miR-548i
- hsa-miR-759
- hsa-miR-155-3p
- hsa-miR-581
- hsa-miR-196b-3p
- hsa-miR-3143
- hsa-miR-484
- hsa-miR-1231
- hsa-miR-7-2-3p
- hsa-miR-675-3p
- hsa-miR-4275
- hsa-miR-548q
- hsa-miR-4257
- hsa-miR-2355-5p
- hsa-miR-3155a
- hsa-miR-196a-3p
- hsa-miR-203a-3p
- hsa-miR-145-3p
- hsa-miR-10a-3p
